GO term: establishment of T cell polarity
Species: Mus musculus
Database: Gene Ontology annotations
Description: The directed orientation of T cell signaling molecules and associated membrane rafts towards a chemokine gradient or a contact point with antigen presenting cell.
Identifier: GO:0001768
Synonyms: establishment of T lymphocyte polarity; establishment of T-cell polarity; establishment of T-lymphocyte polarity; T cell polarization; T lymphocyte polarization; T-cell polarization
Parent terms: is a establishment of lymphocyte polarity; part of T cell activation
Aspect: biological process
Evidence codes: IDA direct assay; IMP mutant phenotype; ISO sequence orthology; ISS sequence or structural similarity; TAS traceable author statement

Genes annotated directly (10):
- Dock2 (dedicator of cyto-kinesis 2): acts upstream of or within, IMP PMID:12871644
- Cyp26b1 (cytochrome P450, family 26, subfamily b, polypeptide 1): acts upstream of or within, IMP PMID:23991089
- Traf3ip2 (TRAF3 interacting protein 2): involved in, IMP PMID:21856933
- Myh9 (myosin, heavy polypeptide 9, non-muscle): acts upstream of or within, IMP (occurs in CD4-positive, alpha-beta T cell) PMID:15064761
- Ccl19 (C-C motif chemokine ligand 19): involved in, ISS; ISO
- Scrib (scribbled planar cell polarity): involved in, IDA PMID:18329370
- Ccl21b (C-C motif chemokine ligand 21B (leucine)): involved in, ISO
- Crtam (cytotoxic and regulatory T cell molecule): involved in, IDA PMID:18329370
- Ccl21a (C-C motif chemokine ligand 21 (serine)): involved in, ISS; ISO
- Ccr7 (C-C motif chemokine receptor 7): involved in, TAS PMID:16621978
